Term: stomach disease
Species: Homo sapiens
Database: DISEASES (Jensen lab), knowledge channel; confidence from 1 to 5
Description: A gastrointestinal system disease that is located in the stomach.
Identifier: DOID:76
Synonyms: gastric disease; gastric diseases; gastropathy; stomach diseases; stomach disorder
Parent terms: is a gastrointestinal system disease
Child terms with annotated genes: Cronkhite-Canada syndrome (5); Stomach Neoplasms (2)

Genes annotated directly (2):
- CDH1 (cadherin 1): confidence 5, MedlinePlus
- CTNNA1 (catenin alpha 1): confidence 5, MedlinePlus

Further genes annotated to more specific terms (5):
- APC (APC regulator of Wnt signaling pathway)
- BMPR1A (bone morphogenetic protein receptor type 1A)
- MUTYH (mutY DNA glycosylase)
- SMAD4 (SMAD family member 4)
- STK11 (serine/threonine kinase 11)
